Organism: Gallus gallus
Source: Gene Ontology annotations
Aspect: biological process
Evidence codes: IEA electronic annotation

Genes annotated directly: involved in, IEA (9):
CSDE1, PTBP1, EIF3B, PCBP2, EIF3D, EIF3A, EIF3F, EIF2D, SSB

GO term: IRES-dependent viral translational initiation
Process by which viral mRNA translation is initiated, where a domain in the 5' untranslated region (UTR) of the viral mRNA called an internal ribosome entry site (IRES) binds the host 43S preinitiation complex, circumventing regular cap-dependent translation initiation.
Identifier: GO:0075522
Parent terms: is a viral process; part of viral translation
